Set: Proteins Involved in Follicular Lymphoma
Species: Homo sapiens
Database: Enrichr library Elsevier Pathway Collection
Set type: genes taking part in a curated pathway
Resource: http://www.transgene.ru/disease-pathways/

Genes (17):
TP53 CCND3 BCL2L1 STAT6 MAPK1 IL3 TGFB1 FCGR2B BCL2 CD40 MYC SYK SOCS3 VAV1 TNFSF13B BCL6 MS4A1
